microRNA set: mesenchymal cell differentiation (GO:0048762)
Species: Rattus norvegicus
Database: miEAA, GO Annotations indirect mature

microRNAs (4):
- rno-let-7d-3p
- rno-miR-214-3p
- rno-miR-30b-5p
- rno-miR-31a-5p
